Signature: Lymphoma_Sagaert10_38genes
Species: Homo sapiens
Database: GeneSigDB
Description: Table 4 Chromosomal regions with differential expression composing the marginal zone signature and relevant genes mapped to these regions aRegions with differential under- (k) and overexpression (m) composing the ?marginal zone signature?  the most prominent ones are given in bold. bGenes found to be deregulated in particular B-cell subpopulations by Shen et al.49
Tissue: Lymphoma
Study organism: Human
Platform: Custom cDNA Array
Source paper: PMID 20081812, Table41

Genes (27):
TCL1A TOP2A HMMR FAIM CCL20 MCM2 CXCR6 CENPA KIF11 MOAP1 DTYMK BUB3 RAD23B SERPINA9 KIF23 GNG10 CKS2 CDKN2C GAS2 TOPBP1 MKI67 EXO1 CENPF UBE2C BNIP3
TAF12 BUB1
